Curated Gene Ontology annotations of one organism (part 6 of 13)
Evidence codes: EXP inferred from experiment; IDA direct assay; IEP expression pattern; IMP mutant phenotype; ISS sequence or structural similarity; NAS non-traceable author statement; ND no data; TAS traceable author statement

protein import into mitochondrial matrix (biological process, GO:0030150)
- TOMM22 (Mitochondrial import receptor subunit TOM22 homolog): involved in, ISS

protein import into nucleus (biological process, GO:0006606)
- RAN: involved in, ISS

protein import into peroxisome matrix (biological process, GO:0016558)
- PEX10: involved in, ISS
- PEX26 (Peroxisome assembly protein 26): involved in, ISS

protein import into peroxisome matrix, translocation (biological process, GO:0016561)
- PEX6: involved in, ISS

protein import into peroxisome membrane (biological process, GO:0045046)
- PEX3: involved in, ISS

protein insertion into ER membrane (biological process, GO:0045048)
- CCDC47: involved in, ISS

protein insertion into ER membrane by stop-transfer membrane-anchor sequence (biological process, GO:0045050)
- EMC7 (Endoplasmic reticulum membrane protein complex subunit 7): involved in, ISS

protein localization to cell surface (biological process, GO:0034394)
- Q4R3D3: involved in, ISS

protein localization to chromosome (biological process, GO:0034502)
- G2E3: involved in, ISS

protein localization to cilium (biological process, GO:0061512)
- RAB8A: involved in, ISS
- IFT56: involved in, ISS
- ROPN1: involved in, ISS

protein localization to condensed nuclear chromosome (biological process, GO:1903084)
- G2E3: involved in, ISS

protein localization to kinetochore (biological process, GO:0034501)
- SPDL1: involved in, ISS

protein localization to lysosome (biological process, GO:0061462)
- LMBRD1: involved in, ISS

protein localization to membrane (biological process, GO:0072657)
- CAPN3: involved in, ISS

protein localization to microtubule (biological process, GO:0035372)
- G7PM54: involved in, ISS

protein localization to non-motile cilium (biological process, GO:0097499)
- ARRB1: involved in, ISS
- KIF3A: involved in, ISS

protein localization to nucleolus (biological process, GO:1902570)
- HEATR1: involved in, ISS (has input UniProtKB:P01106)

protein localization to nucleus (biological process, GO:0034504)
- TOR1A: involved in, ISS

protein localization to perinuclear region of cytoplasm (biological process, GO:1905719)
- AKTIP: involved in, ISS

protein localization to plasma membrane (biological process, GO:0072659)
- RAB8A: involved in, ISS
- KCNIP4 (Kv channel-interacting protein 4): involved in, ISS

protein localization to synapse (biological process, GO:0035418)
- ATCAY: involved in, ISS

protein maturation (biological process, GO:0051604)
- PRSS37: involved in, ISS
- QPCTL (Glutaminyl-peptide cyclotransferase-like protein): involved in, ISS

protein neddylation (biological process, GO:0045116)
- NAE1 (NEDD8-activating enzyme E1 regulatory subunit): involved in, ISS

protein oxidation (biological process, GO:0018158)
- APOA2: involved in, ISS
- APOA1: involved in, ISS

protein palmitoylation (biological process, GO:0018345)
- SELENOK (Selenoprotein K): involved in, ISS
- GLUL: involved in, ISS
- ZDHHC16: involved in, ISS

protein peptidyl-prolyl isomerization (biological process, GO:0000413)
- PIN1: involved in, ISS

protein phosphorylation (biological process, GO:0006468)
- NEK11: involved in, ISS
- GLYCTK (Glycerate kinase): involved in, ISS
- DYRK3: involved in, ISS

protein polyglycylation (biological process, GO:0018094)
- TTLL10 (Protein polyglycylase TTLL10): involved in, ISS

protein polyubiquitination (biological process, GO:0000209)
- RNF220: involved in, ISS
- UBE2D3: involved in, ISS
- MUL1: involved in, ISS
- RNF125: involved in, ISS

protein processing (biological process, GO:0016485)
- PSEN1: involved in, ISS
- Q4R7R0: involved in, ISS

protein stabilization (biological process, GO:0050821)
- PEX6: involved in, ISS
- CALR (Calreticulin): involved in, ISS
- SAXO1: involved in, ISS
- APOA2: involved in, ISS
- APOA1: involved in, ISS
- MT3: involved in, ISS
- TBL1X: involved in, ISS
- CEP63: involved in, ISS

protein sumoylation (biological process, GO:0016925)
- G7PFU7 (Small ubiquitin-related modifier): involved in, ISS
- I7G9I8 (Small ubiquitin-related modifier): involved in, ISS
- SUMO2 (Small ubiquitin-related modifier 2): involved in, ISS

protein targeting (biological process, GO:0006605)
- CACNG3: involved in, ISS

protein targeting to ER (biological process, GO:0045047)
- SRP54 (Signal recognition particle subunit SRP54): involved in, ISS

protein targeting to peroxisome (biological process, GO:0006625)
- PEX6: involved in, ISS

protein tetramerization (biological process, GO:0051262)
- Mafa-DRB: involved in, ISS
- mafa-DRB: involved in, ISS

protein to membrane docking (biological process, GO:0022615)
- PEX26: involved in, ISS

protein transport (biological process, GO:0015031)
- PPT1: involved in, ISS
- SNX7: involved in, ISS
- CD3G: involved in, ISS

protein ubiquitination (biological process, GO:0016567)
- FBXO25 (F-box only protein 25): involved in, ISS
- RNF220: involved in, ISS
- MUL1: involved in, ISS

protein ufmylation (biological process, GO:0071569)
- UFL1: involved in, ISS
- UFM1: involved in, ISS

protein-containing complex assembly (biological process, GO:0065003)
- CAPN3: involved in, ISS

protein-pyridoxal-5-phosphate linkage via peptidyl-N6-pyridoxal phosphate-L-lysine (biological process, GO:0018272)
- CTH: involved in, ISS

proteoglycan metabolic process (biological process, GO:0006029)
- Q4R5X4: involved in, ISS

proteolysis (biological process, GO:0006508)
- TPP1: involved in, ISS PMID:14609438
- CAPN2: involved in, ISS
- CASP3: involved in, ISS
- CAPN1 (Calpain-1 catalytic subunit): involved in, ISS
- LGMN: involved in, ISS
- CAPN3: involved in, ISS
- G7NZK8: involved in, ISS
- TBL1X: involved in, ISS
- DEFB126 (Beta-defensin 126): involved in, NAS PMID:10491631

proton transmembrane transport (biological process, GO:1902600)
- SLC9A8: involved in, ISS

proton-transporting V-type ATPase complex assembly (biological process, GO:0070070)
- PIP4P1: involved in, ISS

purine nucleotide biosynthetic process (biological process, GO:0006164)
- HPRT1: involved in, ISS
- PRPS2: involved in, ISS

purine ribonucleoside salvage (biological process, GO:0006166)
- HPRT1: involved in, ISS

pyridoxine transport (biological process, GO:0031923)
- SLC19A3 (Thiamine transporter 2): involved in, ISS

pyruvate decarboxylation to acetyl-CoA (biological process, GO:0006086)
- PDHA1 (Pyruvate dehydrogenase E1 component subunit alpha, somatic form, mitochondrial): involved in, ISS
- DLD (Dihydrolipoyl dehydrogenase, mitochondrial): involved in, ISS

rRNA metabolic process (biological process, GO:0016072)
- HEATR1: acts upstream of, ISS

rRNA methylation (biological process, GO:0031167)
- DIMT1: involved in, ISS
- TFB1M (Dimethyladenosine transferase 1, mitochondrial): involved in, ISS

reactive oxygen species metabolic process (biological process, GO:0072593)
- SOD1: involved in, ISS
- SESN1: involved in, ISS

receptor catabolic process (biological process, GO:0032801)
- LGMN: involved in, ISS

receptor internalization (biological process, GO:0031623)
- SNX1: involved in, ISS
- FCER1G: involved in, ISS

receptor recycling (biological process, GO:0001881)
- NSG1: involved in, ISS

receptor-mediated endocytosis (biological process, GO:0006898)
- CLN3: involved in, ISS

reduction of food intake in response to dietary excess (biological process, GO:0002023)
- GDF15: involved in, IDA PMID:28846097

reelin-mediated signaling pathway (biological process, GO:0038026)
- PAFAH1B1 (Platelet-activating factor acetylhydrolase IB subunit alpha): involved in, ISS

regulation of AMPA receptor activity (biological process, GO:2000311)
- CACNG3: involved in, ISS

regulation of Arp2/3 complex-mediated actin nucleation (biological process, GO:0034315)
- ARF1: involved in, ISS

regulation of CD8-positive, alpha-beta cytotoxic T cell extravasation (biological process, GO:2000452)
- G7P9Z4: involved in, ISS

regulation of D-glucose transmembrane transport (biological process, GO:0010827)
- FFAR4: involved in, ISS

regulation of DNA damage checkpoint (biological process, GO:2000001)
- CRY1: involved in, ISS

regulation of DNA stability (biological process, GO:0097752)
- RTF2: involved in, ISS
- DDI1: involved in, ISS

regulation of DNA-templated transcription (biological process, GO:0006355)
- THAP1: involved in, ISS
- MAFB: involved in, ISS
- EFEMP1: involved in, ISS
- ZNF541: involved in, ISS
- RFX3: involved in, ISS
- TERF2IP: involved in, ISS

regulation of ER to Golgi vesicle-mediated transport (biological process, GO:0060628)
- YIPF5: involved in, ISS

regulation of G0 to G1 transition (biological process, GO:0070316)
- Q4R993: involved in, ISS

regulation of MAPK cascade (biological process, GO:0043408)
- MYOC: involved in, ISS

regulation of NMDA receptor activity (biological process, GO:2000310)
- OPRM1: involved in, ISS

regulation of RNA splicing (biological process, GO:0043484)
- HNRNPF (Heterogeneous nuclear ribonucleoprotein F): involved in, ISS
- BRDT: involved in, ISS

regulation of T cell anergy (biological process, GO:0002667)
- FOXP3: involved in, ISS

regulation of T cell mediated cytotoxicity (biological process, GO:0001914)
- G7P9Z4: involved in, ISS

regulation of TORC1 signaling (biological process, GO:1903432)
- DYRK3: involved in, ISS

regulation of Wnt signaling pathway (biological process, GO:0030111)
- GSKIP: involved in, ISS

regulation of actin cytoskeleton organization (biological process, GO:0032956)
- HCK: involved in, ISS

regulation of activated T cell proliferation (biological process, GO:0046006)
- G7P9Z4: involved in, ISS

regulation of activation-induced cell death of T cells (biological process, GO:0070235)
- G7P9Z4: involved in, ISS

regulation of adaptive immune response (biological process, GO:0002819)
- G7P9Z4: involved in, ISS

regulation of alternative mRNA splicing, via spliceosome (biological process, GO:0000381)
- RBMX: involved in, ISS
- NOVA1 (RNA-binding protein Nova-1): involved in, ISS
- DDX5: involved in, ISS
- EIF4A3: involved in, ISS
- RBM4: involved in, ISS
- RNPS1: involved in, ISS

regulation of androgen receptor signaling pathway (biological process, GO:0060765)
- DDX5: involved in, ISS

regulation of angiogenesis (biological process, GO:0045765)
- EPHA2: involved in, ISS

regulation of apoptotic process (biological process, GO:0042981)
- HSP90AA1: involved in, ISS
- GJA1: involved in, ISS

regulation of arginine biosynthetic process (biological process, GO:1900079)
- CLN3: involved in, ISS

regulation of attachment of spindle microtubules to kinetochore (biological process, GO:0051988)
- CDC42: involved in, ISS

regulation of autophagosome maturation (biological process, GO:1901096)
- CLN3: involved in, ISS

regulation of autophagy (biological process, GO:0010506)
- DCAF12 (DDB1- and CUL4-associated factor 12): acts upstream of, ISS
- RAB8A: involved in, ISS

regulation of bile acid biosynthetic process (biological process, GO:0070857)
- CES1: involved in, ISS

regulation of bile acid secretion (biological process, GO:0120188)
- CES1: involved in, ISS

regulation of blood pressure (biological process, GO:0008217)
- SOD1: involved in, ISS

regulation of bone mineralization (biological process, GO:0030500)
- SGMS2 (Phosphatidylcholine:ceramide cholinephosphotransferase 2): involved in, ISS

regulation of brood size (biological process, GO:0060378)
- G7PTQ5: acts upstream of positive effect, ISS

regulation of calcium ion import (biological process, GO:0090279)
- Q4R3D3: involved in, ISS

regulation of calcium-mediated signaling (biological process, GO:0050848)
- RGN: involved in, ISS

regulation of canonical NF-kappaB signal transduction (biological process, GO:0043122)
- UFL1: involved in, ISS
- CAPN3: involved in, ISS

regulation of canonical Wnt signaling pathway (biological process, GO:0060828)
- PSEN1: involved in, ISS

regulation of cell adhesion (biological process, GO:0030155)
- YTHDF2: involved in, ISS

regulation of cell cycle (biological process, GO:0051726)
- GNB2L1: involved in, ISS
- HSP90AB1: involved in, ISS
- SIRT2: involved in, ISS

regulation of cell cycle G2/M phase transition (biological process, GO:1902749)
- USP50 (Ubiquitin carboxyl-terminal hydrolase 50): involved in, ISS

regulation of cell division (biological process, GO:0051302)
- GNB2L1: involved in, ISS

regulation of cell junction assembly (biological process, GO:1901888)
- RAP1B: involved in, ISS

regulation of cell population proliferation (biological process, GO:0042127)
- Q4R461: involved in, ISS

regulation of cell shape (biological process, GO:0008360)
- HCK: involved in, ISS

regulation of cellular hyperosmotic salinity response (biological process, GO:1900069)
- MICU1: involved in, ISS

regulation of cellular response to heat (biological process, GO:1900034)
- CHORDC1: involved in, ISS

regulation of cellular response to osmotic stress (biological process, GO:0106049)
- CLN3: involved in, ISS

regulation of cellular response to stress (biological process, GO:0080135)
- DYRK3: involved in, ISS

regulation of cellular response to testosterone stimulus (biological process, GO:2000654)
- SLC39A9: involved in, ISS

regulation of centriole-centriole cohesion (biological process, GO:0030997)
- Q4R3D3: involved in, ISS

regulation of centromeric sister chromatid cohesion (biological process, GO:0070602)
- Q4R3D3: involved in, ISS

regulation of centrosome duplication (biological process, GO:0010824)
- CHORDC1: involved in, ISS

regulation of cholesterol efflux (biological process, GO:0010874)
- TTC39B: involved in, ISS

regulation of cholesterol metabolic process (biological process, GO:0090181)
- TTC39B: involved in, ISS

regulation of chromosome segregation (biological process, GO:0051983)
- KIF2B: involved in, ISS
- PPP2R2A: involved in, ISS

regulation of cilium beat frequency (biological process, GO:0003356)
- CFAP206: involved in, ISS

regulation of circadian rhythm (biological process, GO:0042752)
- CRY1: involved in, ISS
- PRKCG: involved in, ISS
- ID2: involved in, ISS
- EZH2: involved in, ISS
- SIRT6: involved in, ISS

regulation of cytokinesis (biological process, GO:0032465)
- ATXN10 (Ataxin-10): involved in, ISS

regulation of cytoskeleton organization (biological process, GO:0051493)
- CLN3: involved in, ISS

regulation of dopamine receptor signaling pathway (biological process, GO:0060159)
- RGS8: involved in, ISS

regulation of dopamine uptake involved in synaptic transmission (biological process, GO:0051584)
- TOR1A: involved in, ISS

regulation of double-strand break repair via homologous recombination (biological process, GO:0010569)
- SIRT6: involved in, ISS
- TERF2IP: involved in, ISS

regulation of endothelial cell migration (biological process, GO:0010594)
- GLUL: involved in, ISS

regulation of establishment of cell polarity (biological process, GO:2000114)
- GNB2L1: involved in, ISS
- RAP1B: involved in, ISS

regulation of exocyst assembly (biological process, GO:0001928)
- RALB (Ras-related protein Ral-B): involved in, ISS

regulation of exocyst localization (biological process, GO:0060178)
- RALB: involved in, ISS

regulation of exocytosis (biological process, GO:0017157)
- SEPTIN5: involved in, ISS

regulation of fat cell apoptotic process (biological process, GO:1904649)
- SPTLC1 (Serine palmitoyltransferase 1): involved in, ISS

regulation of fibroblast migration (biological process, GO:0010762)
- CLN3: involved in, ISS

regulation of filopodium assembly (biological process, GO:0051489)
- CDC42: involved in, ISS

regulation of flagellated sperm motility (biological process, GO:1901317)
- CFAP206: involved in, ISS
- TPPP2 (Tubulin polymerization-promoting protein family member 2): involved in, ISS

regulation of gene expression (biological process, GO:0010468)
- ID2: acts upstream of negative effect, ISS
- Q5ISK2: involved in, ISS

regulation of glucagon secretion (biological process, GO:0070092)
- IL6: involved in, ISS

regulation of hematopoietic stem cell differentiation (biological process, GO:1902036)
- YTHDF2: involved in, ISS

regulation of heterochromatin organization (biological process, GO:0120261)
- ASB7: involved in, ISS

regulation of homologous chromosome segregation (biological process, GO:0060629)
- HORMAD1: involved in, ISS

regulation of immune response (biological process, GO:0050776)
- IL4: involved in, ISS

regulation of inflammatory response (biological process, GO:0050727)
- PTGES: involved in, ISS
- UFL1: involved in, ISS

regulation of insulin secretion (biological process, GO:0050796)
- EIPR1: involved in, ISS
- IL6: involved in, ISS
- RFX3: involved in, ISS

regulation of interleukin-10 production (biological process, GO:0032653)
- Mafa-DRB: involved in, ISS
- mafa-DRB: involved in, ISS

regulation of interleukin-4 production (biological process, GO:0032673)
- Mafa-DRB: involved in, ISS
- mafa-DRB: involved in, ISS

regulation of intracellular cholesterol transport (biological process, GO:0032383)
- Tmem97: involved in, ISS

regulation of intracellular estrogen receptor signaling pathway (biological process, GO:0033146)
- UFL1: involved in, ISS
- UFM1: involved in, ISS

regulation of intracellular lipid transport (biological process, GO:0032377)
- Tmem97: involved in, ISS

regulation of intracellular pH (biological process, GO:0051453)
- SLC9B1: involved in, ISS
- SLC9A8: involved in, ISS

regulation of lamellipodium assembly (biological process, GO:0010591)
- EPHA2: involved in, ISS

regulation of lipid catabolic process (biological process, GO:0050994)
- SIRT6: involved in, ISS

regulation of lipid metabolic process (biological process, GO:0019216)
- ID2: involved in, ISS
- SIRT6: involved in, ISS

regulation of lipopolysaccharide-mediated signaling pathway (biological process, GO:0031664)
- TRIM5: involved in, ISS

regulation of long-term synaptic potentiation (biological process, GO:1900271)
- NSG1: involved in, ISS

regulation of lymphocyte apoptotic process (biological process, GO:0070228)
- CD3G: involved in, ISS

regulation of lysosomal membrane permeability (biological process, GO:0097213)
- LAPTM4B: involved in, ISS

regulation of lysosome organization (biological process, GO:1905671)
- LAPTM4B: involved in, ISS

regulation of mRNA splicing, via spliceosome (biological process, GO:0048024)
- LARP7: involved in, ISS

regulation of mRNA stability (biological process, GO:0043488)
- YTHDF2: involved in, ISS

regulation of meiotic cell cycle process involved in oocyte maturation (biological process, GO:1903538)
- YTHDF2: involved in, ISS

regulation of microtubule polymerization or depolymerization (biological process, GO:0031110)
- SKA2: involved in, ISS

regulation of microtubule-based process (biological process, GO:0032886)
- MEMO1 (Protein MEMO1): involved in, ISS

regulation of mitochondrial membrane permeability (biological process, GO:0046902)
- SLC25A31: involved in, ISS

regulation of mitochondrial membrane permeability involved in apoptotic process (biological process, GO:1902108)
- NAIF1 (Nuclear apoptosis-inducing factor 1): involved in, ISS PMID:16378748

regulation of mitochondrial membrane potential (biological process, GO:0051881)
- SOD1: involved in, ISS

regulation of mitochondrial outer membrane permeabilization involved in apoptotic signaling pathway (biological process, GO:1901028)
- MUL1: involved in, ISS

regulation of mitotic cell cycle (biological process, GO:0007346)
- THAP1: involved in, ISS

regulation of mitotic cell cycle phase transition (biological process, GO:1901990)
- ERCC3: involved in, ISS

regulation of mitotic cell cycle spindle assembly checkpoint (biological process, GO:0090266)
- CDK5RAP2: involved in, ISS

regulation of mitotic cytokinesis (biological process, GO:1902412)
- ANKRD53: involved in, ISS

regulation of mitotic spindle organization (biological process, GO:0060236)
- RAE1 (mRNA export factor): involved in, ISS
- ANKRD53: involved in, ISS

regulation of modification of synaptic structure (biological process, GO:1905244)
- CLN3: involved in, ISS

regulation of multicellular organism growth (biological process, GO:0040014)
- SOD1: involved in, ISS
- APP: involved in, ISS

regulation of myelination (biological process, GO:0031641)
- SIRT2: involved in, ISS

regulation of neural precursor cell proliferation (biological process, GO:2000177)
- ID2: acts upstream of negative effect, ISS

regulation of neurogenesis (biological process, GO:0050767)
- YTHDF2: involved in, ISS
- A0A2K5U0U5: involved in, ISS

regulation of neuron differentiation (biological process, GO:0045664)
- ID2: acts upstream of negative effect, ISS

regulation of neuron projection development (biological process, GO:0010975)
- PSEN1: involved in, ISS

regulation of nucleocytoplasmic transport (biological process, GO:0046822)
- RBM4: involved in, ISS

regulation of osteoblast differentiation (biological process, GO:0045667)
- DDX5: involved in, ISS

regulation of phagocytosis (biological process, GO:0050764)
- HCK: involved in, ISS

regulation of phagosome maturation (biological process, GO:1905162)
- CLN3: involved in, ISS

regulation of podosome assembly (biological process, GO:0071801)
- HCK: involved in, ISS

regulation of postsynaptic density protein 95 clustering (biological process, GO:1902897)
- G7PM54: involved in, ISS

regulation of potassium ion transmembrane transport (biological process, GO:1901379)
- KCNIP4: involved in, ISS

regulation of programmed necrotic cell death (biological process, GO:0062098)
- ASAH1: involved in, ISS

regulation of prostaglandin catabolic process (biological process, GO:1905828)
- HPGD: involved in, ISS

regulation of protein kinase activity (biological process, GO:0045859)
- TSPYL2: involved in, ISS
- NHERF1: involved in, ISS

regulation of protein localization (biological process, GO:0032880)
- GNB2L1: involved in, ISS

regulation of protein localization to cell surface (biological process, GO:2000008)
- Q4R3D3: involved in, ISS
- TOR1A: acts upstream of positive effect, ISS

regulation of protein localization to plasma membrane (biological process, GO:1903076)
- AR: acts upstream of, ISS
- CLN3: involved in, ISS

regulation of protein processing (biological process, GO:0070613)
- PRSS37: involved in, ISS
- CLN3: involved in, ISS

regulation of protein stability (biological process, GO:0031647)
- PIN1: involved in, ISS
- CASP3: involved in, ISS
- DDI1: involved in, ISS

regulation of rRNA processing (biological process, GO:2000232)
- YTHDF2: involved in, ISS

regulation of receptor internalization (biological process, GO:0002090)
- ARF1: involved in, ISS

regulation of response to food (biological process, GO:0032095)
- PRKCG: involved in, ISS

regulation of retinoic acid receptor signaling pathway (biological process, GO:0048385)
- HSD17B5: involved in, ISS

regulation of ribosome biogenesis (biological process, GO:0090069)
- ZNF574: involved in, ISS

regulation of sensory perception of pain (biological process, GO:0051930)
- G7NXZ7: involved in, ISS (part of detection of temperature stimulus involved in sensory perception of pain)

regulation of short-term neuronal synaptic plasticity (biological process, GO:0048172)
- CLN3: involved in, ISS

regulation of signaling receptor activity (biological process, GO:0010469)
- FSHB: involved in, IDA PMID:10612425
- CGA: involved in, IDA PMID:10612425; involved in, ISS
- TAFA4: involved in, ISS

regulation of skeletal muscle cell differentiation (biological process, GO:2001014)
- DDX5: involved in, ISS

regulation of smooth muscle cell proliferation (biological process, GO:0048660)
- Q4R3D3: involved in, ISS

regulation of smoothened signaling pathway (biological process, GO:0008589)
- ACTRT1: involved in, ISS

regulation of sprouting angiogenesis (biological process, GO:1903670)
- GLUL: involved in, ISS

regulation of stem cell proliferation (biological process, GO:0072091)
- A0A2K5U0U5: involved in, ISS

regulation of steroid biosynthetic process (biological process, GO:0050810)
- ASAH1: involved in, ISS

regulation of striated muscle contraction (biological process, GO:0006942)
- Q4R8B2: involved in, ISS

regulation of synapse structure or activity (biological process, GO:0050803)
- APP: involved in, ISS

regulation of synaptic plasticity (biological process, GO:0048167)
- BEST1: involved in, ISS

regulation of synaptic transmission, GABAergic (biological process, GO:0032228)
- CLN3: involved in, ISS

regulation of synaptic transmission, glutamatergic (biological process, GO:0051966)
- CLN3: involved in, ISS

regulation of systemic arterial blood pressure by renin-angiotensin (biological process, GO:0003081)
- G7P639: involved in, ISS

regulation of testosterone biosynthetic process (biological process, GO:2000224)
- BGLAP: involved in, ISS
- HSD17B5: involved in, ISS

regulation of thalamus size (biological process, GO:0090067)
- SLC6A4 (Transporter): involved in, ISS

regulation of transcription by RNA polymerase II (biological process, GO:0006357)
- RFX2: involved in, ISS
- USP16: involved in, ISS
- DDX5: involved in, ISS
- CCNH (Cyclin-H): involved in, ISS
- SOD2: involved in, ISS
- FOXP3: involved in, ISS

regulation of transcription by RNA polymerase III (biological process, GO:0006359)
- BRF2: involved in, ISS

regulation of transforming growth factor beta2 production (biological process, GO:0032909)
- Q4R461: involved in, ISS

regulation of translation (biological process, GO:0006417)
- APP: involved in, ISS

regulation of translational initiation (biological process, GO:0006446)
- BZW2 (eIF5-mimic protein 1): involved in, ISS

regulation of type II interferon production (biological process, GO:0032649)
- G7P9Z4: involved in, ISS

regulation of vascular endothelial cell proliferation (biological process, GO:1905562)
- SLC39A9: involved in, ISS

regulatory ncRNA-mediated gene silencing (biological process, GO:0031047)
- MAEL: involved in, ISS

relaxation of vascular associated smooth muscle (biological process, GO:0060087)
- SOD1: involved in, ISS

removal of superoxide radicals (biological process, GO:0019430)
- SOD1: involved in, ISS
- MB (Myoglobin): involved in, ISS
- MT3: involved in, ISS

renal absorption (biological process, GO:0070293)
- NHERF1: involved in, ISS

renal phosphate ion absorption (biological process, GO:0097291)
- NHERF1: involved in, ISS

renal potassium excretion (biological process, GO:0036359)
- CLN3: involved in, ISS

renal system process (biological process, GO:0003014)
- LGMN: involved in, ISS

renal tubular secretion (biological process, GO:0097254)
- SLC22A6: involved in, ISS

renal vesicle morphogenesis (biological process, GO:0072077)
- Q5ISK2: involved in, ISS

renal water homeostasis (biological process, GO:0003091)
- CYP4F45: involved in, ISS

replicative senescence (biological process, GO:0090399)
- G7NZK8: involved in, ISS

reproductive process (biological process, GO:0022414)
- KCNU1: involved in, ISS

rescue of stalled cytosolic ribosome (biological process, GO:0072344)
- UFL1: involved in, ISS

resolution of meiotic recombination intermediates (biological process, GO:0000712)
- MEIOB: involved in, ISS

respiratory electron transport chain (biological process, GO:0022904)
- SDHA (Succinate dehydrogenase [ubiquinone] flavoprotein subunit, mitochondrial): involved in, ISS

response to UV (biological process, GO:0009411)
- ERCC3: involved in, ISS

response to X-ray (biological process, GO:0010165)
- XRRA1 (X-ray radiation resistance-associated protein 1): involved in, ISS

response to activity (biological process, GO:0014823)
- CRY1: involved in, ISS
- IL6: involved in, ISS

response to antibiotic (biological process, GO:0046677)
- G7NXS8: involved in, ISS
- HSP90AA1: involved in, ISS

response to arsenic-containing substance (biological process, GO:0046685)
- RBM4: involved in, ISS

response to axon injury (biological process, GO:0048678)
- APOD: involved in, ISS
- SOD1: involved in, ISS

response to calcium ion (biological process, GO:0051592)
- CAPN3: involved in, ISS
- SLC25A13: involved in, ISS

response to cold (biological process, GO:0009409)
- I7G496 (60 kDa heat shock protein, mitochondrial): involved in, ISS
- HSP90AA1: involved in, ISS

response to copper ion (biological process, GO:0046688)
- IL1A: involved in, ISS

response to endoplasmic reticulum stress (biological process, GO:0034976)
- UFL1: involved in, ISS
- CFTR: involved in, ISS
- UFM1: involved in, ISS

response to estradiol (biological process, GO:0032355)
- Q4R3D3: involved in, ISS

response to ethanol (biological process, GO:0045471)
- SOD1: involved in, ISS

response to fatty acid (biological process, GO:0070542)
- FFAR1: involved in, ISS

response to glucagon (biological process, GO:0033762)
- CRY1: involved in, ISS

response to glucocorticoid (biological process, GO:0051384)
- IL10: involved in, ISS

response to glucose (biological process, GO:0009749)
- I7GCW6 (Lipoprotein lipase): involved in, ISS
- Q95KN9 (Lipoprotein lipase): involved in, ISS

response to growth factor (biological process, GO:0070848)
- EPHA2: involved in, ISS

response to growth hormone (biological process, GO:0060416)
- G7PBQ9 (RAC-alpha serine/threonine-protein kinase): involved in, ISS
- G7PLE3 (Insulin-like growth factor-binding protein 5): involved in, ISS

response to heat (biological process, GO:0009408)
- G7PXW6 (Creatine kinase B-type): involved in, ISS
- SOD1: involved in, ISS
- HSP90AA1: involved in, ISS

response to hormone (biological process, GO:0009725)
- Q4R7C6: involved in, ISS

response to hydrogen peroxide (biological process, GO:0042542)
- SOD1: involved in, ISS

response to hypoxia (biological process, GO:0001666)
- Q4R658: involved in, ISS
- G7PB17: involved in, ISS
- PIN1: involved in, ISS
- MT3: involved in, ISS

response to insulin-like growth factor stimulus (biological process, GO:1990418)
- G7PBQ9: involved in, ISS

response to light stimulus (biological process, GO:0009416)
- CRY1: involved in, ISS
- G7NXT3 (Guanine nucleotide-binding protein G(T) subunit alpha-1): involved in, ISS (part of pinealocyte; part of pineal body)

response to lipopolysaccharide (biological process, GO:0032496)
- A0A2K5U0U5: involved in, ISS

Organism: Macaca fascicularis
